GO term: regulation of interleukin-12 production
Species: Sus scrofa
Database: Gene Ontology annotations
Description: Any process that modulates the frequency, rate, or extent of interleukin-12 production.
Identifier: GO:0032655
Synonyms: regulation of IL-12 production
Parent terms: is a regulation of cytokine production
Regulates: regulates interleukin-12 production
Child terms with annotated genes: negative regulation of interleukin-12 production (5); positive regulation of interleukin-12 production (20)
Aspect: biological process
Evidence codes: IEA electronic annotation

Genes annotated directly (1):
- CD47 (CD47 molecule): involved in, IEA

Further genes annotated to more specific terms (25):
LTB, MDK, TLR9, IL23A, IRF5, TLR3, CMKLR1, HSPD1, SYK, AGER, CLEC7A, LAPTM5, SCIMP, TIGIT, ARRB2, THBS1, LEP, TLR4, ISL1, IFNG, PLCG2, SLAMF1, IL23R, MAPK14, IL12B
